GO term: phosphogluconate dehydrogenase (decarboxylating) activity
Species: Schizosaccharomyces pombe
Database: Gene Ontology annotations
Description: Catalysis of the reaction: 6-phospho-D-gluconate + NADP+ = D-ribulose 5-phosphate + CO2 + NADPH + H+.
Identifier: GO:0004616
Parent terms: is a oxidoreductase activity, acting on the CH-OH group of donors, NAD or NADP as acceptor
Aspect: molecular function
Evidence codes: EXP inferred from experiment; IBA biological aspect of ancestor; IDA direct assay; IEA electronic annotation

Genes annotated directly (1):
- gnd1 (phosphogluconate dehydrogenase): enables, IDA PMID:10099784; IDA PMID:7840611; IDA PMID:7840612; EXP (part of pentose-phosphate shunt, oxidative branch) PMID:9872416; 2 more
